Organism: Homo sapiens
Source: SMPDB, Enrichment Map gene sets

Genes (9):
- C3 (complement C3)
- C5 (complement C5)
- C6 (complement C6)
- C7 (complement C7)
- C8A (complement C8 alpha chain)
- C9 (complement C9)
- CFB (complement factor B)
- CFD (complement factor D)
- CFP (complement factor properdin)

Pathway: Alternative Complement Pathway
Identifier: SMP0063815
